Relations of Homo sapiens HECTD4 in MSigDB transcription factor motif sets, through Pathway Commons

HECTD4 has its expression controlled by AR; CEBPB; SREBF1; TFCP2.